Organism: Homo sapiens
Source: DIANA-TarBase v9

Targets supported by HITS-CLIP (20):
TSLIG2, NPTX1, CABP7, LTV1, CASK, SOX9, RBM27, MTHFD1, BTF3L4, ENSG00000280148, YBX1, MIER3, CBFA2T2, PUM2, CPE, ZNF644, RPN2, STT3A, PDK3, SMARCC1

Targets supported by Luciferase Reporter Assay (1):
- ERBB2 (erb-b2 receptor tyrosine kinase 2)

microRNA: hsa-miR-552-3p
